# HNF4G

Organism: Homo sapiens
Source: Harmonizome dataset JASPAR Predicted Human Transcription Factor Targets 2025
Set type: transcription factor
Association: target gene-transcription factor associations predicted using known transcription factor binding site motifs
Measurement: association by computational motif search

hepatocyte nuclear factor 4, gamma.  (NCBI Entrez Gene Database, 3174)

Genes (2500):
H4C15, H3C7, SLC39A13-AS1, P2RY8, OPN1MW3, DKKL1, MAP4K2, CLDN24, ZKSCAN2, TRIM6-TRIM34, CLDN22, MPZ, SPINT4, CT45A8, ZNF850, SLPI, ZNF197, EDNRB, PTBP1, ARL17B, RSL24D1, TRIM49D2, H2BC4, IFNA5, AK1,
MMACHC, SEC24A, H2AC11, C1D, IL9R, UNC5CL, PGAP1, ATP2B4, PNKD, G6PC2, ROBO1, SSH1, CLPSL1, CSRP1, PLIN4, NDUFAB1, TSSK2, ARR3, GALP, DOCK4, RIPPLY1, BDKRB1, ERLN, SLC35G3, HBD,
KRTAP10-11, IPCEF1, NUDT19, CREB3L4, SLC19A1, IFNA2, HNRNPCL4, ACCS, CLEC1B, SYCP2, GEMIN4, AGBL3, LAPTM4A, GRIPAP1, SLC9C2, BTNL3, FKBP1C, UROC1, SLC9A8, NSG2, TBPL1, IDS, ECT2, TAFA4, PDYN,
PNMA5, A4GNT, MINDY4, POTEB3, PTPN7, FGF23, CHRNE, HTR1E, NHLRC2, WSCD1, RNF141, SBDS, ATP1A4, H3C13, MAN2B1, WDR83, IRF4, EMP1, OR8B12, BHMT, TACR1, ELOF1, OR4C6, BTNL2, GOLGA2,
TMEM63B, NLRX1, COQ6, HAO1, RBBP8, TGIF2LY, CT45A10, TOR1AIP1, OR14I1, MS4A4E, PHGDH, GDNF, SERPINA2, DOK4, OR52P1, PRCC, CT45A7, NR1I3, NOL6, NR1H3, KRT26, FAM161B, SCML1, CRIPTO3, CADPS,
CDH17, ZNF331, DHRS3, SPANXN5, ANXA8L1, DVL2, ZNF547, PHF5A, SULT1C4, MYZAP, SMOX, C1QTNF5, FBXW12, USP17L4, NXPE4, LGALS3, FASTKD5, MSMO1, ZNF396, TLN1, CD74, CPZ, SMTNL1, PINX1, GNPDA1,
MIA3, ZNF883, BPNT1, RNF167, OR4F17, DEFB105A, XDH, MAU2, WNT2, CRIPT, LRPPRC, GUCA1ANB-GUCA1A, EPS8L1, PRAMEF7, GBP1, ASDURF, KRTAP23-1, PNLIPRP1, NOAZFP, CYP2A13, RAB43, TPRN, ASPRV1, SMC6, ASB9,
POC1B-GALNT4, CYCS, SLC10A2, ERI3, URAD, BCL2L12, TGIF2LX, ETFBKMT, ZNG1F, TAF15, AAMP, AGXT, TNNT1, ZNF491, CPNE1, SLC25A16, CLEC4F, SUV39H2, GCLC, ATG14, B3GNT2, IFI44, PTPN12, OGFR, KIF20B,
FREM3, PRR23D2, AMOTL1, DIXDC1, PCMTD1, ALG10B, CNKSR3, PRPF31, UCMA, PRPS1L1, L3MBTL1, TNFRSF17, ANKRD29, PSKH1, SERPINA9, GCNT7, GSTCD, DDTL, IFNA14, F13B, RNASE3, RNASEH2B, SLC6A20, PTN, CD300LF,
BRWD1, SLC44A4, TUBB, DPEP1, NR5A2, ZNF322, APLNR, ZFYVE27, BLOC1S4, EXPH5, ZNF551, BEX3, GCN1, CHAMP1, KATNB1, RBCK1, GALNT18, C3AR1, EIF4EBP3, EGR4, CTSH, SLC2A14, PTPRZ1, EBF3, DUSP13B,
FAM24B, HNF1A, CLASP1, SLC3A2, BLID, N4BP2L2, FYCO1, PTMA, CASP4, DPF3, IER3IP1, DEFA5, TUBA4A, FERD3L, OR2C3, DEPP1, TBC1D28, TRIM64B, FAHD2B, TACR2, GNL3, RAB33B, PANX3, RAP1GAP, VWF,
NIPSNAP1, TAAR5, ORC5, CFAP73, SOAT1, ZNF627, POLR3E, PAEP, SLC22A24, KRTAP7-1, OR8U3, PRR9, GZMK, ZNF546, GRWD1, GUCY1B1, GPC3, DLC1, AP3B1, ZNF181, H2AJ, WFDC8, COX7C, CETN3, GKN2,
MAPK6, ABRAXAS2, TMPRSS13, COX4I2, NFATC2IP, EIF5B, SP8, SPANXN3, FAM234B, TPST2, LDB2, ZNF253, VNN1, CA13, IFITM3, AIM2, HBP1, C1RL, TMEM236, SOAT2, DAG1, ACYP2, ZNF749, ARPIN-AP3S2, MFAP3L,
PPIL4, RNASE1, DCLRE1A, PTGDR2, BOD1L1, ZNF155, PSMB11, UGT1A10, ALMS1, SPDYE2B, SPDYE1, SPDYE2, VSIG10, EIF5, ZFHX2, THTPA, XAGE1A, FZR1, PCNX4, GOLGA6L7, ANGPTL7, ALDH3B2, GFI1B, ELL2, RIPOR1,
TLE7, MYH10, TNN, OTOS, ANKRA2, TAC4, SLC17A2, ZNF277, TMEM254, ANKRD61, SEPTIN3, RGPD1, SPPL2C, CEP295NL, SMIM26, HTR4, CUL9, EPX, TACC1, AP3M2, NME4, DMTF1, LDLR, PLAAT1, TMEM45B,
TPCN1, XPNPEP2, UBE2Z, OLAH, BCL2A1, UGT2A2, PPP3CA, MT1G, DDC, STRA6, TSKU, FCRLB, CENPL, DARS2, HADHB, TGM2, ALDH1A3, RAPGEF6, ANXA13, PRSS55, ABCA13, MYO1H, TAS2R13, IP6K2, RNASE12,
DTWD1, FAM227B, SPANXA2, TCEANC, F2RL3, CIPC, SWI5, CD209, CCDC172, PPP1R2B, ACTRT1, RBM4B, SLC7A8, PLEKHS1, MBD3L2, SYNE4, ZNF474, ZNF475, ALDH5A1, BAAT, CNTN4, CLEC4G, ADAMTS19, RBAK-RBAKDN, FGFBP2,
CCDC163, SLC1A1, RAD51AP1, FERRY3, SIN3B, ITGAE, PFN1, ZNF215, GABRB3, CPA4, FRG2B, FRG2, PRCP, NPC1L1, KNSTRN, NLRP2B, DSN1, PCDH10, ATOSA, PKN2, H2AC4, PIRT, KRTAP3-3, NEDD8, NEDD8-MDP1,
GMPR2, PLA2G6, INPP4A, OLA1, ACOX3, PNLIPRP2, OR1G1, CEACAM5, GPR31, SYAP1, ATP1B3, SYNPO2, DUSP14, HYAL4, ZSCAN20, VSIG1, ATP7A, PGK1, PFDN1, TRIM49, MDFIC, KERA, PARVB, TLR8, SLC48A1,
OAF, YJU2B, FGD6, CHST11, CUL5, NAF1, SCG5, SELENOP, FUNDC1, EFCAB5, ZFX, TUFT1, NT5C1A, ZC3H14, CEACAM7, UPK1B, CSMD3, ZIK1, UCKL1, RTL3, FCN1, LACRT, GPATCH2, KLHL34, SPATA17,
LRP12, PM20D1, LANCL1, DPEP3, RGL4, THOC7, LGALS7B, BUB1B-PAK6, BEST1, ATXN7, KDM4E, DDX11, MAGEA11, RNF19A, AGPAT1, IFITM10, KRT20, IKBKG, TMEM81, ECRG4, OTUD5, UGT1A9, GPR132, CNKSR1, EPYC,
CYP3A7-CYP3A51P, IVD, ZNF765, TNFRSF19, ZNF285, TSPAN10, MPP3, CCDC198, SLC26A4, SP5, MBNL1, CDK5RAP2, ABCC6, IFI27, TIMM13, TFCP2, TARP, UBA6, POLR1D, TBC1D2, ADM, ERICH2, PRICKLE1, CELF2, MEAF6,
GPR88, SAA4, HDAC8, ATG13, MOSMO, RPL15, SMLR1, IMMP1L, TTC38, OSBPL3, SLC25A2, MSGN1, CYP8B1, CES1, CAV3, ALPK2, FAM168A, TBC1D21, TRUB1, GPRC5C, DNPEP, CR2, TTR, ABHD14B, FCGR2C,
METAP1, SYNE1, SOX9, STMN2, CGRRF1, POU2AF3, PSMA7, TACO1, ATF7IP, SPINK9, ADGRA2, ABCA1, FANCD2OS, PPARA, AQP8, IYD, CASZ1, AGO4, TXNDC2, ALKBH5, ARHGEF15, CDK15, SECTM1, RTL1, TSPAN4,
DCP2, SLC71A2, ZNF821, KRTAP15-1, DNAJC5, TMEM191C, MRGPRD, ABCB6, PLIN3, LINS1, CYP2C9, DYNC2LI1, RBM11, GLTPD2, INTS1, CCL26, SLC5A5, KCTD1, ERGIC1, RNF122, DDX19B, AARS1, DUXA, UBR7, GON7,
PPIAL4G, PPIAL4H, PCDHA6, RNF212, OR6C2, RHBDD2, ACKR2, HIGD1A, TCL1B, MPO, ODF1, DLL1, ZNF429, GATAD1, FAM90A24, ASB7, CYP7B1, CDH5, NXNL1, FYRD1, SPATA20, OR11H6, CTSL, SCGB2A2, TMEM40,
CSAG3, ZNF573, EPSTI1, PRAC2, ZNF33B, H2BC15, DEFB128, BCAN, USP17L10, ZNF646, ZNF668, GOLGA8R, GOLGA8O, MYOT, EFNA1, CATSPER2, IFNA6, HLA-DRB3, BPIFB1, FAM199X, RPS15A, DLEC1, KRT9, OR5M9, SNAPC2,
NDC1, VDAC2, PTPRJ, FSTL5, EFEMP1, SYT14, BDH1, CGB5, GAPT, STK36, RNF25, HSD11B1L, MICOS13, TAAR2, SPACDR, TOR3A, NDUFV2, SHMT2, MFAP4, PLPPR3, ATP7B, ALG11, SLC38A3, APOC3, SLC17A1,
MLH1, EPM2AIP1, ZBTB1, ENTREP1, CDCA4, ODAPH, KRT33A, FSD1L, LRRFIP2, IBTK, RPS27A, TBL1XR1, MRLN, IRAK1BP1, FAM90A12, IFIT1, SH2D1A, LIN28A, WDR54, ENAM, BANP, SLK, TAF12, MAF, RGN,
DSPP, GLRX2, POU5F1, AGA, FKBP3, RDH5, RASSF8, CNGB1, ODF4, CPED1, OR13A1, DNAH7, PHLDA1, OTX2, ICAM3, SLC16A14, TEX11, PROC, PYCR1, H2BC12L, ZFP37, HPDL, ZC3H8, PTHLH, EML6,
FBXO17, LAMB3, IZUMO1, AKAP17A, GSTM2, OR10T2, AP1M1, TRHDE, ALPP, WRAP53, SCN1A, TBC1D3I, SPRR2E, MUSK, HMGCR, PANK2, VEGFA, NUTM2F, SH3BGRL2, NSD1, RPLP1, MYH7, CGB8, CGB3, C1QTNF9,
TTLL13, AMMECR1, GNG5B, COL3A1, ALG14, SPRR2D, SMIM35, MPZL3, NDUFA12, PIK3AP1, RBFOX1, SEMA6D, PARD3, LCE1D, MEOX2, GPRC6A, GRIA1, MINDY3, TFEB, POLR2H, OR13C5, CUTA, KHDC1L, PLA2G12B, KIR2DS2,
ASB5, TFPT, TSHZ1, OR1B1, CCDC146, SYNGR4, TMEM143, KRT78, RAMACL, NCK2, IL17RB, ZNF714, OR13C2, RBM14-RBM4, ERBIN, AIFM1, OR5M8, OR10K2, GJB3, AQP7, NUTM2G, GLOD5, IPO7, PRPH2, ACY1,
LAX1, MTUS1, SUPT20H, LARP7, MRPS5, SLC36A3, DDA1, CCDC9, FBXL2, CCDC82, JRKL, IFNK, ZGRF1, TNFRSF1A, ECI2, POTEC, GPR161, DEGS1, OR1N2, STK11, PCOLCE2, SLC34A1, FYB2, SLC51B, OR13C9,
GSR, OR5B21, SIX1, RMDN3, RAET1G, MAGEA9, PJA1, SIGLEC15, OR10K1, IGSF22, QTRT1, CPNE2, COL15A1, ZFP1, ZBBX, MFSD12, CBFA2T2, CCDC81, GPR160, SYNDIG1, OR11H2, LRIT1, NOMO3, CROCC2, GZMH,
SGCE, HSPB1, GPAT4, ZNF420, AZU1, SPX, RPL7L1, ELP3, PRAMEF12, ZNF524, GPHB5, LRRC43, DHRS2, ZNF512, MEPE, FUT2, FAM227A, UNC45A, ARL8B, SRRM1, IL27RA, CPHXL, NWD1, TRPV2, COASY,
COPS4, STT3A, APH1B, OTOR, CHURC1-FNTB, ANKUB1, WNT8B, RAB25, TMEM186, LEKR1, KCNN4, GPX8, PRODH2, TNS1, SHLD1, CYGB, SNRPF, ZNF738, RRP1B, FMO1, ENTHD1, KIFC3, C1QTNF1, RIPPLY3, GOLGA6L6,
GOLGA6L1, GOLGA6L24, GOLGA6L26, CMAS, IFNA17, UTP3, PNPLA2, SENP2, MCUR1, OR1S2, WDR5, POLRMT, PAQR8, LRFN2, PACRGL, CRACR2B, REC8, SLC30A8, TANK, ZNF606, CXCL10, ITPRIPL2, PEBP1, RBM6, DPY30,
SH3BGRL, EDDM3B, CEACAM20, PIGU, HSPBP1, PRPF38B, RABGGTB, RIMBP2, LDHD, MUC22, PFDN5, KLHL4, COX6C, RBM41, SAC3D1, NLRC4, SELENOS, SLC25A21, ZNF90, NANOS1, BCL2L2-PABPN1, DCAF1, CREB3L3, UQCRHL, UBR3,
ARMC5, COA3, ATAD2, ITGB1, DIP2B, ZBTB8A, PHKG1, AGMAT, NTS, RBM45, EFHD2, CSF3, CITED4, FKBP11, DHDDS, ITGB8, ALKBH3, WDR45, CCZ1B, ZNF605, CHFR, KRTAP5-11, ERAS, KLHL1, PRELID2,
OLFM4, DMXL1, NAV1, NFATC2, DNAH1, DHX30, CLIC2, CRTAP, BPIFA3, KIR3DL1, GLMN, LUC7L, CFAP210, DNAJC9, LRIG2, TMPRSS3, CELA3B, SRPX2, TBC1D13, MB, RND3, ZNF699, PPIAL4E, NEU2, ADA2,
ARAF, H2BN1, GBP2, DEFB127, STXBP2, BAG1, IFNA13, DYNLT5, TP53INP1, SUN3, PCDHA8, TRRAP, ALAS1, MGP, MRPL16, UTP15, CXCR1, MED4, GPBAR1, QKI, ZNF708, TMEM50A, RSRP1, CSNK1E, OCRL,
PPIH, DMAP1, RANBP17, AP3S1, LMNB2, ALPG, NANOG, CXCR5, LIPN, NTMT1, AWAT1, CFAP141, H2BK1, ATP5MC1, ESD, IQANK1, FRY, AP2A2, CDHR4, OOEP, DDX43, TMSB15C, FBXL15, GCNA, UBE4A,
ASGR1, PROCR, SIGLEC9, ZNF99, RSRC2, KNTC1, OPALIN, TMX1, MID1IP1, SPATA19, TAS2R3, RPIA, EIF2AK3, TMEM82, USP17L1, ITIH3, RPL37, COX7B, OR6J1, CALB1, BPI, LITAF, PGRMC1, PPOX, CCDC160,
NIP7, CTSG, ZBP1, ADPGK, PRKRIP1, BBC3, TSGA13, AMN, SLITRK5, ZNF516, KLRC2, KLF17, IL22RA2, WDR47, IFNA21, DEFB132, INTS3, KLK6, ZSCAN22, ATP5MK, TH, BMPR1B, KRTAP19-2, GNMT, GRXCR2,
ETV1, ZHX2, TEAD1, SMIM33, PIWIL3, RBMY1F, RBMY1E, RBMY1D, CASP12, PUM1, NELFE, SKIC2, MPZL2, SPANXA1, SPANXD, TAS2R40, OR4M2B, MGME1, GRIA4, SCAMP4, GNA12, PLPP6, MUC16, POLH, TOM1L2,
MMS22L, UQCRC2, TSPAN15, RIPPLY2, CCDC73, SPRR2B, UGT2B11, GPR84, RNASE7, CLCA1, ABI3, GNGT2, ARMH2, TNFAIP8, NR3C1, ATP8A2, STRADB, TMEM221, PDHA2, OR4D10, SASH1, SEBOX, CTNNAL1, MROH7, SEMA4C,
PHLDA2, EIF2AK1, SEMG2, AGAP6, TNNC1, ATP6V0E2, SLC25A11, STEAP3, BMF, WFDC10B, HID1, CISD1, EIF1, DHX34, ATAD2B, UBXN2A, PLPPR2, VRK2, TSNAX-DT, INTS6L, YIPF6, SYS1, KRTAP12-3, TERF1, ZNF320,
KRTAP19-3, MAP3K1, PUSL1, SEPSECS, ADAM8, PDE4C, DEF6, CENPP, TRARG1, ANXA1, ZNF567, ZNF780B, NOTCH1, RINT1, UBAP2L, DRC10, AQP12A, IL36A, ADPRS, VCPKMT, ZNF607, FUBP3, SPIN4, UBD, DRD1,
SH2D1B, UNG, TTC23L, HEXIM2, VSIG4, KRTAP9-3, ANKFY1, GGT5, KCTD18, LRRC75B, OR5AU1, UXT, METAP2, TSPAN32, OR56A5, DUSP11, OSBP2, UGT2B17, ZNF43, KRT34, APCS, VEZT, RNLS, MILR1, BDP1,
HTR2A, MDH1B, KIAA0930, FASTKD2, HFE, SHOX, PLA2G3, MOK, PPP1R1C, SMR3B, OR4S2, BET1, CLEC2A, PRKCI, COX7B2, PRRC2B, TRIM68, MMAB, ALG5, PDPN, OR4K3, CXXC1, SCLY, ARHGEF7, TP53BP2,
TMOD3, PSMD7, AMER2, MAP2K5-DT, LHB, CFAP54, MBD4, PPP1R26, PCDHB5, SLC2A2, FGGY, PTGES3L-AARSD1, PTGES3L, RUNDC1, TMEM205, OR2V1, APLP1, ZNF287, DEFB110, HSBP1, NEDD4L, TUSC3, CAV1, PCSK1N, SLAMF8,
PPM1N, ZNF521, PBX3, MAGEB16, SH3TC2, ARHGEF19, CPB2, KIF24, KCNK16, BCL11B, MLYCD, BLNK, SP140L, SUGP1, RAP2C, BRMS1L, CYP3A43, ARHGAP32, ZNF132, AHR, PEAK3, LOXL2, KRTCAP2, OR5M11, TLL2,
SMIM12, FANCL, ZNF416, NAT14, MIXL1, RUFY1, LRIF1, KIF16B, FGF13, SLC66A1, MTPN, TM4SF18, HSD3B2, GRK2, FIBIN, HMMR, CLDN23, HMGCS2, FAM217B, TUBB6, STX6, GNAT1, ITGA1, PELO, ASAH2,
RAB3D, MPPED1, RNPEP, MGAT4A, IFI27L2, SYTL2, SIGLEC12, RTL8A, ATP6V0D1, RTL8B, AMBP, FKRP, CLDN12, CRTAM, CEACAM21, CCND2, IL33, MRPL30, KLHL18, RBIS, MUC6, MCM10, RCHY1, TMEM37, SEC11A,
KRTAP11-1, CA9, IL17RD, SFT2D1, PRDX2, AKR7A2, VPS35, ORC6, ZP4, ZSCAN21, FKBP2, ZNF574, OR6M1, KRTAP13-2, GJB4, SEC61A1, TCL1A, TPRG1, GYPE, CBY3, CPNE4, SLC22A9, LEAP2, LCAT, AKR1C1,
ITPRID2, TSPY10, CD300C, AKAP4, MAGOHB, HECA, FES, LARS1, TCOF1, MKI67, NCKAP5, SSC4D, HERC3, SLC7A13, CST5, CPPED1, SHF, LYPD1, UBC, GOLGA4, OR2AP1, MEIG1, DCLRE1C, CDCP1, ATP5PB,
CBX7, NDST3, PCYT2, COPZ2, PCDHGB5, RCBTB1, ASXL1, TREH, TAPBPL, HMGB4, CCL27, ELAPOR2, SYN3, MAGEA4, TMEM51, PYGO2, ZNF559, TCF7L2, GDF15, MCRIP1, TNFRSF10B, WDR88, GUCY2C, METTL23, CYSLTR1,
TVP23A, BLCAP, IP6K3, CCNG1, DDIT4L, RNF215, B3GNT3, ZNRD2, NR2F1, IGSF21, METTL21C, SPARC, PRIMPOL, STX7, TMEM61, ZNF837, RPS5, H2AP, KCNA2, PPP1CC, ADGRF5, BRD2, SLC14A2, RAB38, MMADHC,
STN1, UNC13B, OR5B12, LAYN, OR6K2, GAK, ISL2, TMEM175, LHFPL5, BCAT2, WDR44, LAMA4, FCGR2B, AURKA, CSTF1, EXOSC7, UQCRH, CLDN17, RTN4, TOR1B, MLF1, CD70, SLC5A1, LRIT2, SLC3A1,
PHACTR1, DAPK3, RFESD, PNPLA7, FBP1, COBL, SPIRE2, CLEC6A, FAM234A, ERP29, DYNC1I1, TTC36, ZNF501, CYB5R2, BMERB1, FAAP20, CHRNB4, SULT1C3, SNAP47, ZCCHC17, SNRNP40, MTLN, SNUPN, HABP2, STK40,
RPF1, PHLDB2, DOCK5, CYP2C19, TMEM150B, NIPA1, PVR, EID3, PLAU, CYP4A22, VPS45, OR10A4, ZYG11A, IL17B, GABARAPL1, SUSD6, PRAMEF15, RASD2, MACROH2A2, TENT2, CRNKL1, DNAI1, EXOSC5, EID2B, HSPA12B,
NBPF26, NOTCH2NLC, MAP3K4-AS1, SULT1A4, TBX20, NOTO, FOXF2, SMOC2, LEFTY2, OR5AS1, FAM180B, TOMM40, DNAAF3, KRT3, HBG1, NDNF, TIMM21, MUC3B, RNF2, NLRP4, GARNL3, B4GALNT2, VPS41, CBLN2, CCDC85A,
LAMA2, UPF1, SLC25A28, ZBTB45, NEURL3, TTC6, ZKSCAN1, IL15, HYCC1, KCNH6, ARID3B, CHST4, TLCD1, KIF15, PRDM14, GTF2IRD1, WDR6, TUBA3E, LRIT3, IRGC, SMARCAD1, CARTPT, EFCAB11, TDP1, SPDYE6,
COG3, ZNF234, SERPINA3, CCM2L, SCEL, ELK4, PRDM7, AMIGO3, BATF2, GRIP2, MMAA, SAMD13, GP5, PCSK2, SLC25A3, LRRC46, GPD2, FAM161A, ZBED6, ZC3H11A, PRAC1, SNX2, AP1G2, SUMF1, RABL2A,
ZNF177, IGSF23, FKBP15, RIIAD1, ABCD3, SURF4, TRMT10C, BCL10, CNTN5, BYSL, MED20, CIMIP7, DHX40, KIAA2013, CST9L, INTS4, GSDMD, TTLL2, TEAD2, PALS2, KRTAP9-7, TLR10, UQCRQ, GOLGA8K, IPO13,
ESYT2, ALDH6A1, GPAA1, RASSF4, FAM107B, UBE4B, CD79A, DACT1, SELE, SEC22B, TRPC4AP, TRHR, PRELID3B, COX6A1, CASS4, HSD17B6, MAGEA2, QNG1, FBXW8, NTRK3, PITPNB, MALL, MKRN1, OR9H1, TDO2,
MECP2, CYP2E1, EXD2, TMEM41B, LRRC4C, RIT2, METTL25B, ZHX3, TLR9, CDSN, CTDSP1, PEPD, HSD17B11, OR13F1, ACE2, TSSK3, DUSP28, PKD1L1, TMEM114, INSL4, HAO2, MYT1L, KLB, KLHL6, RAB27A,
WDR38, AQR, GPT2, POLR3A, APTX, CD72, TMED6, TSHR, LPP, GOLGA8G, NAMPT, FOXR2, PER1, SLC24A1, CACNG3, HACD1, RGS18, SLC22A25, SLC44A5, GABPA, FAM162A, KCTD9, TES, ARHGAP18, CWC22,
NUS1, PRPF4, CDC26, CNIH1, SLC71A1, SAXO2, EFL1, SLC13A4, LTC4S, RNASEL, MT1E, WBP2NL, AOAH, ZNF697, TOB2, DNAI3, GLO1, EGF, INSM1, TMIGD3, EPS8, SRFBP1, SFI1, SH2B3, KIAA1210,
TLR4, NAT9, SPHKAP, SEC14L1, WNT5A, GPR34, PNPLA1, CILP, SERPINA5, TEC, PCED1B, CCIN, TMF1, APEX1, USB1, AQP2, SOX5, OR8B8, CHUK, CLNK, APOBEC3A_B, HNRNPAB, CYP3A4, GNRH2, CBR4,
SLC34A3, HSPA1B, CANX, OR8D2, GPR151, OR4A16, CCT2, SERPIND1, KLRD1, SP6, TMEM168, HIF1A, FZD1, LCTL, MYORG, ADAM15, NEFM, ALDH16A1, SENP7, FUT6, TGIF2, ABCB4, STRADA, RAB15, TRIM63,
INO80D, FAM167B, CHORDC1, ETS1, SGCZ, POLDIP2, VSIG2, NEIL3, MED12L, PEX26, CGB2, STARD4, TIMMDC1, KCNMB3, IL18RAP, ELP4, DAPK2, GDF3, MAP10, RHOBTB1, OR10AD1, OR10A2, RXFP2, PRDM13, FAHD1,
GTPBP8, OR2L13, SIAH1, RPS27L, MTAP, LRRC9, ING1, CCR9, PKD2L1, VWA5B1, MOB4, IFT22, ATPAF1, RNF128, TTC5, MINDY2, NPAS1, MYH11, PLPP7, OR4F29, OR4F21, OR4F16, FAM90A23, FAM90A22, TMEM72,
MTFR2, ZBED8, RNF133, NXPE3, SLITRK3, MRPS21, AOC1, DUSP13A, ZC3H12B, ZC4H2, SRMS, TRAPPC3, TADA2B, ANKRD65, TPI1, TMEM272, PDAP1, BUD31, FCN2, CSNK1G1, CCDC148, PKP4, CSNK2A2IP, PABPC4L, HNRNPCL1,
HNRNPCL3, FAM229A, RAD18, MMP7, GRID2, SPATA22, IL1R2, DCAF17, CSTA, SNAP25, SLCO1B3, MS4A10, SPINDOC, PLRG1, GLRX5, ZNF260, MTHFSD, PRR30, GH1, PADI3, CNGA2, IMPA2, CD207, SDHD, TIMM8B,
ZBTB10, PIWIL1, VANGL2, IGLL1, ABCB5, USP18, LOC102724023, ANAPC11, ORMDL3, TMPRSS12, KRT84, CYREN, ZNF500, CFAP65, MBOAT2, PCNA, LDB3, TM4SF19, HEYL, PCDHA12, VWA2, OR4F3, CD274, MPDU1, SMIM20,
EFR3A, RBM15, ZC3H11B, ALDH8A1, NAIP, KLF6, BACC1, PKHD1, USP17L7, RFLNB, NANOS2, SACM1L, METTL2B, ELMOD3, GAL3ST1, PYCR2, UGT2B10, FAM81B, CHIA, CACNA2D4, HUNK, MMP1, TSPYL6, WNT1, PLOD2,
VWA5A, PRKACG, TIMCC, GPRC5D, WFDC5, NUDT7, SPATA31F1, ALOX15, MS4A18, REPS1, ZNF284, EML1, TRAF5, CALHM6, ANAPC15, FRMPD2, EPPIN, EPPIN-WFDC6, SERPINE3, ADORA3, CEP95, VWCE, SNX13, SRF, HAUS4,
NIPAL1, CHPT1, GIPC1, SEPTIN2, SIX6, NAALADL2, ADSS2, MAGEB18, TFEC, SEH1L, B4GALT1, ALYREF, PPP3R2, EEF1AKMT3, IFTAP, EXO1, MYO1A, PIAS2, IL34, OPN1SW, FAM149A, OR4D6, UQCC3, TRIM15, RBP5,
SERPINB10, SPPL2A, CAPN3, ZNF385B, OR51V1, GSX2, PTPRB, CYP2J2, ERLIN2, EIF4G1, OR51E2, OR51C1, WASHC2A, WASHC2C, U2SURP, NHSL2, SLC39A4, EVA1A, FAM228A, ACTL7B, TCP11, RBM33-DT, NFIA, BCAP29, CERS2,
PSME4, ARHGEF16, CUBN, NUP62CL, GLYATL2, CCN5, TRIM38, KRTAP13-3, TMEM126A, G3BP1, CR1, CNPY3, HTR2B, TATDN2, TIMD4, NNAT, OR10W1, FER, PIGBOS1, SLC28A1, NOX3, OR52B4, MED12, HIGD1C, FAM24A,
POLR2J3, UGT1A7, FAM236B, CFL2, MOGAT3, NAP1L5, NDUFS6, TXNDC9, STPG4, ZNF584, PDCL, DDX46, KIR2DL4, AP3M1, SULF1, LHPP, TSC2, KAZN, CDT1, GK2, TREML1, SLC16A5, MPV17L, UPP1, UPB1,
KNG1, BORCS5, NUP214, SYPL2, ITGA2B, DCBLD1, PSG8, TEX29, MYL7, PHEX, CYTIP, SYNGR2, RNF125, MCTS1, RFPL1, ASL, TLCD3A, CCDC62, NOMO1, SIRAL2, NRBP1, AIPL1, ROCK2, GARIN2, FABP3,
TSGA10IP, HHAT, ZNF805, TMEM86A, RHBDD1, ITGAM, PCDHGA9, FCGRT, CEP85, B4GALT7, SULT6B1, DOK3, GPR20, KANK4, EEF1AKMT4-ECE2, RRM2B, SPSB1, MRPL35, IKZF4, ZFYVE16, PLCH2, HPD, KRT35, ZNF853, NUDT1,
MRM2, MYO3B, MDM4, DCANP1, KAT8, TENT5D, SLC25A38, ACOT6, TMEM167B, SOX13, MYL5, SMIM18, NCAM1, PCBP4, SERF2, ELL3, ZNF578, MIURF, PLP1, TPRX2, RHD, SLCO2A1, SPDEF, GRK7, SLMAP,
ATAD3C, FBXO6, CHIC1, ZNF761, SERPINF1, CBR3, RPL17-C18orf32, GCM2, PRAMEF5, B3GALT5, GZMM, TBX6, MTERF2, LAMP5, ACTL10, SPZ1, VPS37D, CERS4, CLSTN3, ALDH1A2, NOX5, OR10G3, OXA1L, TRIM13, OR10G8,
CT45A5, KHDC4, DCTN6, AGMO, MARK4, RFX5, CAMKK2, THUMPD3, SRGAP2, APLP2, TEX44, CCDC22, PLAAT3, NXT1, TMEM256, FAN1, EXOC1, BABAM2, CORO1C, KDM4F, NDUFB2, RAD54L, RPS3A, P3R3URF, LNCEGFL7OS,
IGIP, CD22, TP53INP2, RGS20, BAG3, S100G, COX8A, TMEM270, PRTN3, CIDEC, DLL3, LTA, WDR43, DHX8, STX2, THAP3, CLXN, DMRTA2, IL27, RAB11FIP5, IL12A, RRAGC, SERPING1, KLC1, PTPN1,
FERMT3, IGFBP2, PRAMEF20, PRAMEF33, CNN2, LRRC8E, UBE2V2, NYAP1, OR6K3, MCM8, ZNF780A, KCNG2, DPF2, RPS28, DNAAF19, ETHE1, DAND5, ZG16, TNKS, SLC19A3, VMP1, ZNF556, PRL, NOSTRIN, USP44,
LUC7L2, ZNF724, CPSF6, CPSF2, STYX, ANGPTL4, LZTS1, TRIM39, ARSH, MYO16, MCPH1, APOBEC3H, ZSCAN5C, PAPSS2, BCL7A, PCF11, NCOA2, CYP4F12, PPIAL4D, SPANXN2, MGST3, PPA2, CLMP, TLK2, BLOC1S1,
RIOX1, JAGN1, ZEB2, KLC4, UGP2, LIMS1, MRPS35, POU2F2, SLC4A8, ZNF737, ZNF486, OSBPL7, CALM3, ZNF713, SPSB3, ISOC1, ARMC12, ENO3, KGD4, MAF1, CCDC144A, TFR2, CBY1, THEMIS2, FAM124B,
EAF1, AREG, FASTKD4, NLGN2, TCF7, NBR1, BRCA1, UBE2A, VWA3A, WAS, CAPN6, MMP14, ZNF718, CCDC97, ASB16, PDCD6, SRSF3, CCDC77, KDM5A, MOGAT1, TRMO, UQCRC1, TJP3, PNRC1, RPAP1,
GOLGA6A, GLIS1, ZBTB39, CYP2F1, NOM1, ADISSP, MYH16, OBP2A, PRR23C, AMBN, USP38, IFT88, LYG1, PPP1R16B, KRTAP6-3, ZFHX4, VXN, ATP8B4, ITIH2, SCGB3A2, OR2AG2, HM13, KRT75, TOMM20L, ZNF117,
ERV3-1, CCNT2, PALB2, NFYA, PAGE3, IQCK, TEP1, USP32, NFKBIL1, RNF183, IRF3, LPIN3, TMEM176A, UPK1A, MAP3K20, TEX51, ENOX2, FAM9B, MAST2, ATP6V1G1, CDH4, PKMYT1, CCDC159, SEMA6A, TSPAN12,
EPDR1, IZUMO4, MOB3A, LAMP3, CSKMT, FOXO4, PUM3, S100A12, PNMA6A, MLANA, TPD52, RGS14, ADGRD2, POLK, TAF1, WDR33, BIVM-ERCC5, BIVM, POGLUT2, AMT, ANKLE2, CATSPER3, RNF220, DPPA4, NPAP1,
JCHAIN, TP53RK, WDR49, PTCD2, DDI1, CYP1A2, FLCN, PPARGC1B, CTBP1, CCDC170, CSF2, OR6B3, MRTO4, PLEKHB2, GAL3ST3, DUXB, DELE1, TIMM10, TPGS1, PCYT1A, SRARP, DES, PLEKHG5, PHF19, CLNS1A,
KLRG1, SEC63, IFI6, ZNF25, FAM209B, HAT1, LNX1, NFRKB, KYAT1, CCDC80, TMEM202, TRPC5OS, NSUN4, PKIB, SERINC1, ZNF775, KLC3, PIM2, ANXA6, AKT2, NINJ1, RGS2, GABRG3, RASSF3, NKG7,
PNMA1, RABGGTA, HDGFL2, DDX53, KCTD2, CCT4, COMMD1, POP7, PABIR1, HLA-DQA1, OR10R2, TEX47, RIMKLB, RDH13, GNPDA2, ZNF19, BTBD16, ZNF844, TRPC6, NUDT2, PLIN5, GGN, TUBA1B, F8A2, MRPL14,
ZNF667, LDLRAD2, MUC17, TMEM216, LYPD5, ZNF283, ANKRD22, GALM, GPM6A, NTAQ1, CATIP, NR4A1, ZNF555, SGF29, GFRA1, FHIP2B, TINAG, UBE2I, KRTAP24-1, KCTD19, LRRC36, BTBD8, SPINK13, LRTM3, NVL

Link: https://ncbi.nlm.nih.gov/gene/3174
